Organism: Canis lupus familiaris
Source: Gene Ontology annotations
Aspect: molecular function
Evidence codes: IEA electronic annotation

Genes annotated directly (1):
- ALLC: enables, IEA

GO term: allantoicase activity
Catalysis of the reaction: allantoate + H2O = (S)-ureidoglycolate + urea.
Identifier: GO:0004037
Synonyms: allantoine amidinohydrolase activity
Parent terms: is a hydrolase activity, acting on carbon-nitrogen (but not peptide) bonds, in linear amidines
